mRNA base-pairing post-transcriptional repressor activity
Arabidopsis thaliana, Gene Ontology annotations

A post-transcriptional repressor activity that acts by base-pairing with an mRNA to prevent gene expression. The binding can result in targeting the mRNA for degradation or interfering with mRNA translation resulting in post-transcriptional gene silencing.

Identifier: GO:1903231
Synonyms: mRNA base-pairing posttranscriptional repressor activity; mRNA binding involved in post-transcriptional gene silencing; mRNA binding involved in quelling
Parent terms: is a sequence-specific mRNA binding
Aspect: molecular function
Evidence codes: IDA direct assay

Genes annotated directly (4):
- AT4G13530 (uncharacterized protein): enables, IDA PMID:41977687
- AT5G18130 (uncharacterized protein): enables, IDA PMID:41977687
- AT3G03870 (uncharacterized protein): enables, IDA PMID:41977687
- AT4G10080 (uncharacterized protein): enables, IDA PMID:41977687
